Organism: Homo sapiens
Source: Enrichr library lncHUB lncRNA Co-Expression
Set type: genes whose expression correlates most with the named gene across public RNA-seq samples
Resource: https://amp.pharm.mssm.edu/lnchub/

Genes (100):
- A1BG (alpha-1-B glycoprotein)
- AADAC (arylacetamide deacetylase)
- ABCB4 (ATP binding cassette subfamily B member 4)
- ABCG5 (ATP binding cassette subfamily G member 5)
- ACOT12 (acyl-CoA thioesterase 12)
- ACSM5 (acyl-CoA synthetase medium chain family member 5)
- ADH1A (alcohol dehydrogenase 1A (class I), alpha polypeptide)
- ADH4 (alcohol dehydrogenase 4 (class II), pi polypeptide)
- ADH6 (alcohol dehydrogenase 6 (class V))
- AFM (afamin)
- AGMO (alkylglycerol monooxygenase)
- AGXT (alanine--glyoxylate aminotransferase)
- ALB (albumin)
- AMBP (alpha-1-microglobulin/bikunin precursor)
- ANG (angiogenin)
- ANGPTL3 (angiopoietin like 3)
- APOA5 (apolipoprotein A5)
- APOC4 (apolipoprotein C4)
- APOF (apolipoprotein F)
- APOH (apolipoprotein H)
- ARG1 (arginase 1)
- ASGR1 (asialoglycoprotein receptor 1)
- ASGR2 (asialoglycoprotein receptor 2)
- ASPDH (aspartate dehydrogenase domain containing)
- C17orf100 (chromosome 17 open reading frame 100)
- C4BPB (complement component 4 binding protein beta)
- C6 (complement C6)
- C8A (complement C8 alpha chain)
- C8B (complement C8 beta chain)
- C8G (complement C8 gamma chain)
- CA5A (carbonic anhydrase 5A)
- CCL16 (C-C motif chemokine ligand 16)
- CFHR1 (complement factor H related 1)
- CFHR2 (complement factor H related 2)
- CPB2 (carboxypeptidase B2)
- CPN2 (carboxypeptidase N subunit 2)
- CYP2C8 (cytochrome P450 family 2 subfamily C member 8)
- CYP3A43 (cytochrome P450 family 3 subfamily A member 43)
- CYP4A22 (cytochrome P450 family 4 subfamily A member 22)
- CYP4F2 (cytochrome P450 family 4 subfamily F member 2)
- CYP8B1 (cytochrome P450 family 8 subfamily B member 1)
- F11 (coagulation factor XI)
- F12 (coagulation factor XII)
- F13B (coagulation factor XIII B chain)
- F2 (coagulation factor II, thrombin)
- F7 (coagulation factor VII)
- F9 (coagulation factor IX)
- FMO3 (flavin containing dimethylaniline monoxygenase 3)
- FTCD (formimidoyltransferase cyclodeaminase)
- FUOM (fucose mutarotase)
- GCKR (glucokinase regulator)
- GYS2 (glycogen synthase 2)
- HAAO (3-hydroxyanthranilate 3,4-dioxygenase)
- HAO1 (hydroxyacid oxidase 1)
- HP (haptoglobin)
- HPR (haptoglobin-related protein)
- HPX (hemopexin)
- HSD17B6 (hydroxysteroid 17-beta dehydrogenase 6)
- IL27 (interleukin 27)
- ITIH1 (inter-alpha-trypsin inhibitor heavy chain 1)
- ITIH3 (inter-alpha-trypsin inhibitor heavy chain 3)
- ITIH4 (inter-alpha-trypsin inhibitor heavy chain 4)
- KLKB1 (kallikrein B1)
- LEAP2 (liver enriched antimicrobial peptide 2)
- MASP2 (MBL associated serine protease 2)
- MAT1A (methionine adenosyltransferase 1A)
- MLXIPL (MLX interacting protein like)
- MST1 (macrophage stimulating 1)
- NADK2 (NAD kinase 2, mitochondrial)
- NR1I3 (nuclear receptor subfamily 1 group I member 3)
- OTC (ornithine transcarbamylase)
- PFKFB1 (6-phosphofructo-2-kinase/fructose-2,6-biphosphatase 1)
- PIPOX (pipecolic acid and sarcosine oxidase)
- PLA2G12B (phospholipase A2 group XIIB)
- PLG (plasminogen)
- PLGLB1 (plasminogen like B1)
- PLGLB2 (plasminogen like B2)
- PON1 (paraoxonase 1)
- PROC (protein C, inactivator of coagulation factors Va and VIIIa)
- PROZ (protein Z, vitamin K dependent plasma glycoprotein)
- RBP4 (retinol binding protein 4)
- RDH16 (retinol dehydrogenase 16)
- REEP6 (receptor accessory protein 6)
- RGN (regucalcin)
- RTP3 (receptor transporter protein 3)
- SAA4 (serum amyloid A4, constitutive)
- SARDH (sarcosine dehydrogenase)
- SERPINA10 (serpin family A member 10)
- SERPINA4 (serpin family A member 4)
- SERPINC1 (serpin family C member 1)
- SHBG (sex hormone binding globulin)
- SLC10A1 (solute carrier family 10 member 1)
- SLC13A5 (solute carrier family 13 member 5)
- SLC25A20 (solute carrier family 25 member 20)
- SLC27A5 (solute carrier family 27 member 5)
- SLC2A2 (solute carrier family 2 member 2)
- TFR2 (transferrin receptor 2)
- TTPA (alpha tocopherol transfer protein)
- UGT2B10 (UDP glucuronosyltransferase family 2 member B10)
- UPB1 (beta-ureidopropionase 1)

Gene set: LINC01595
